Organism: Escherichia coli K-12
Source: Gene Ontology annotations
Aspect: biological process
Evidence codes: IEA electronic annotation

Genes annotated directly (1):
- gatZ (putative tagatose-1,6-bisphosphate aldolase 2 chaperone): involved in, IEA

Further genes annotated to more specific terms (2):
gatD, gatY

GO term: galactitol metabolic process
The chemical reactions and pathways involving galactitol, the hexitol derived by the reduction of the aldehyde group of either D- or L-galactose.
Identifier: GO:0019402
Synonyms: galactitol metabolism
Parent terms: is a hexitol metabolic process
Child terms with annotated genes: galactitol catabolic process (2)
